# thyroid adenoma

Organism: Homo sapiens
Source: Harmonizome dataset DISEASES Text-mining Gene-Disease Association Evidence Scores
Set type: disease
Association: gene-disease associations from automated text-mining of biomedical literature
Measurement: association by text-mining

Genes (228):
TG LGALS3 KRT19 TSHR NIBAN1 STT3A CALCA RET SMIM19 TPO TRH NKX2-1 ZNF138 ZNF708 TFF3 ZBTB35 CITED1 CSNK1G2 ZNF132 ARG2 MINPP1 SLC5A5 CCDC6 TM7SF2 SLC25A32
CYS1 RXRB ZNF133 MIR197 THADA TP53 RDH10 TRIM2 DIO1 PTEN PAX8 S100A4 PCSK2 MCM7 PGPEP1 GNAS EMCN MIR346 ZNF331 ZNF143 RASSF10 INSL5 ITIH5 RASSF6 QPRT
CD83 HRAS DIO2 SSTR4 LCMT2 KCNAB1 FOXE1 ZNHIT2 ADAT2 DNPEP FCGBP CDH1 CAVIN2 SSTR3 TERT GNAI3 PRAMEF12 NOP53 RASSF3 SERP1 ZNF148 KRT20 SAV1 CTNS MIR181C
GNPDA1 MRO NR4A1 MT1X RAD9A SLCO2A1 AKAP9 PTH ELMO1 SSTR1 RAB23 AP1G1 MCM2 MIR222 OGN VEGFC NTHL1 CKS2 SLC6A7 RASSF2 SMUG1 SSTR5 KCNE3 CCND1 AURKC
RNPEP NID2 STK3 TPT1 PIK3CA ADCY2 EPHA5 MEN1 HLTF PCNA GSK3A DDIT3 POLD1 MIR191 ACTB MIR221 DPP4 PDCD5 LGALS1 ATP1A3 MCM5 TDG CDKN1B ACTG1 RASSF5
DPEP1 CCNG2 TRIB1 STK26 TMEM127 RARB SHMT2 EPHA3 CTNNB1 SSTR2 GDF15 EPHA7 VEGFA DPP9 B3GAT1 MMP16 IL6ST SERPINA7 EPHA1 MMUT DPP8 CHGA PRKAR1A ECM1 S100A11
MMP2 CRYBB2 NR4A3 FLAD1 RFX1 FANCB TOB1 PTCH1 CDKN1C MMP1 PDIA3 HLA-DMA B4GALNT2 MIR100 FASLG SLC2A1 CHST14 CD34 VDAC1 IGF1 KRAS ANXA4 SPAG9 KRT8 CTSB
TIMP2 SYP CDC25B SDHAF2 EBAG9 SST THY1 FGF2 KDM1A HPN LHCGR AIP CD6 TGFB1 EPHB2 PTGS2 ZKSCAN7 EPHB4 KRT14 PPBP CDKN1A ENO2 ST14 S100A9 SLC1A5
NHS UBC RPSA RPS27A HSD17B1 SDHA UNG CYP24A1 CDK6 THRA HNRNPDL AKT3 H2AX SHMT1 AK6 TIMP4 SLC26A4 CD5 PRDX2 MMP14 BAG1 HNRNPC CCKAR UBB RARA
FOSL1 OPA1 PTMS
